SUMO-ubiquitin ligase activity
Macaca mulatta, Gene Ontology annotations

Isoenergetic transfer of SUMO from one protein to an existing ubiquitin chain via the reaction X-ubiquitin + Y-ubiquitin = Y-ubiquitin-ubiquitin + X, where both the X-ubiquitin and Y-ubiquitin-ubiquitin linkages are thioester bonds between the C-terminal glycine of ubiquitin and a sulfhydryl side group of a cysteine residue.

Identifier: GO:0140082
Parent terms: is a SUMO ligase activity
Aspect: molecular function
Evidence codes: IEA electronic annotation

Genes annotated directly (1):
- TRIM60 (tripartite motif containing 60): enables, IEA
